spondylolisthesis
Homo sapiens, Harmonizome dataset HPO Gene-Disease Associations

A bone structure disease that has_material_basis_in displacement located_in set of vertebrae. (Human Disease Ontology, DOID_6682)

Link: http://compbio.charite.de/hpoweb/showterm?id=HP:0003302
Set type: phenotype
Association: gene-phenotype associations by mapping disease genes to disease phenotypes
Measurement: association by data aggregation

Genes (9):
- AGA (aspartylglucosaminidase)
- CTSK (cathepsin K)
- FBN1 (fibrillin 1)
- KANSL1 (KAT8 regulatory NSL complex subunit 1)
- MAN2B1 (mannosidase alpha class 2B member 1)
- RUNX2 (RUNX family transcription factor 2)
- SMAD3 (SMAD family member 3)
- TGFB2 (transforming growth factor beta 2)
- ZNF469 (zinc finger protein 469)
